GO term: sterol 12-alpha-hydroxylase activity
Species: Homo sapiens
Database: Gene Ontology annotations
Description: Catalysis of the reaction: a steroid + reduced [NADPH--hemoprotein reductase] + O2 = a 12-alpha-hydroxysteroid + oxidized [NADPH--hemoprotein reductase]- H2O +H+.
Identifier: GO:0008397
Parent terms: is a steroid hydroxylase activity; is a oxidoreductase activity, acting on paired donors, with incorporation or reduction of molecular oxygen, reduced flavin or flavoprotein as one donor, and incorporation of one atom of oxygen
Aspect: molecular function
Evidence codes: IBA biological aspect of ancestor; IDA direct assay; IEA electronic annotation; ISS sequence or structural similarity; TAS traceable author statement

Genes annotated directly (1):
- CYP8B1 (cytochrome P450 family 8 subfamily B member 1): enables, TAS PMID:10051404; IDA PMID:30465713; IDA PMID:39214664; TAS; 3 more
